Transcription factor: ZNF704 (zinc finger protein 704)
Species: Homo sapiens
Database: ChEA3 tissue library, muscle
Content: genes co-expressed with the factor in samples of this tissue

Co-expressed genes (299):
MBTD1, GAB1, ZNF436, PRDM11, RBFOX2, SEMA6A, PROX1, QKI, KDM3B, NCOA2, PUM2, RIMKLB, STOX2, RUNX1T1, ABLIM1, KMT5B, PPP1R9A, CASD1, POGZ, GARNL3, ACVR2B, NSD1, ZFYVE16, ADAM22, DUSP16,
AUTS2, ZBTB10, CSRNP3, DNMT3A, CHD7, PPP1R12B, BMPR1A, IREB2, ZMYM2, COL21A1, DENND5B, ZBTB34, MPDZ, ANK2, ERBB4, MEF2A, NCOA1, PDS5B, ZNRF3, TSHZ2, TFDP2, TTC28, PBX1, FAM135A, TMEM245,
HECTD4, DCAF16, RNF150, ITGA9, PTPRD, MARK1, BPTF, DYRK2, UBXN2B, NR2C2, EPM2AIP1, FILIP1, ZBTB5, PLXDC2, GTF2I, DICER1, EPB41L3, IGSF3, TET2, EP300, CELF1, EIF4EBP2, ZKSCAN8, ARID2, SENP7,
HIF3A, ARMCX4, ARID1A, ZNF827, SPSB4, DLG2, ATF7IP, GREB1, STRN, IL17RD, ESRRG, SYDE2, GRK3, NIPBL, PIAS1, PTBP2, RBM12B, RGS6, SETD5, CCDC141, PLCE1, PHIP, ADGRL3, ZNF711, ARHGAP42,
HIPK3, PRXL2A, MARCHF6, SPHKAP, TENM1, KIAA1958, AFF3, ERBB3, CXXC4, ZBTB37, LIFR, PNMA8A, MRTFB, ZNF33B, GALNT17, ADNP, TSPAN12, TIA1, BTRC, ATXN7L3B, LRP6, GUCY1A2, SON, ZNF84, NBEA,
CNOT6L, ABAT, PROM1, SSBP2, MLLT10, SETD2, CPSF6, EDA, ABI2, ALPK2, ATAD2B, PBRM1, PALM2AKAP2, ZNF292, TCF4, WDR33, WSCD2, PPP1R13B, RNF19A, FBN2, NFIB, ARHGEF9, TSPO2, ZNF606, RNF144A,
TRIM24, GSE1, CCNT2, POU2F1, ADGRA3, PRRC2B, ZNF521, SEMA6D, SMAD9, SDK2, NEURL1B, ZNF254, TUT4, TTBK2, PANK3, ERBB2, FAM184A, IGSF1, USP46, ZNF154, STRBP, TOP2B, GPRIN3, KIDINS220, DIP2B,
SETDB1, RBM5, KLHL23, SP1, SLC15A2, PARM1, PTPN21, TLN2, C1QTNF3, SCAPER, OSBPL9, FRAS1, MAGI1, NUDT4, RAPGEF2, RNPC3, MAPK4, BCL9, CCDC8, SCAF11, DOP1A, NHLRC2, KDM6A, MPPED2, TRIM33,
USP28, NCBP3, KLHL13, LRBA, BACH2, ATP1B4, TNIK, PEG10, MED12L, CILK1, MED12, CTPS2, RGPD6, MYO9A, ITSN2, LGR4, ARK2C, PEG3, ATRX, PLP1, PNISR, THSD7A, SIPA1L2, GAS7, AFAP1L1,
OBSL1, YPEL1, CACNB2, NRK, MAP3K1, NRXN1, MATR3, KCNJ5, HELZ, KAT6A, NEO1, ZNF320, SIN3A, DAG1, ATE1, ARID1B, NKTR, CHODL, CHN2, ZDHHC21, CHD6, TBX20, DCAF12L2, LDLRAD4, PLCXD3,
ESYT3, ZNF532, XPO4, ADGRL1, MKRN1, RBM20, FZD3, KIF26B, TRRAP, FXYD6, RP11-33B1.1, ALMS1, DDX6, BMPR2, NOD1, NEBL, SF3B1, RNF38, RP11-415I12.2, CHD9, CAPN6, ITM2A, CNTNAP4, SH3BGRL2, AGO4,
NAALAD2, COL6A6, ARHGAP5, ELF2, CBFA2T2, MTUS2, HEATR5B, AFDN, RC3H2, FAT4, PRND, BAZ2B, RSF1, LIG3, GCNT2, COL11A2, LRIG2, ZNF431, MYOZ2, VPS54, DCP2, DYRK1A, KANSL1, SMYD1
